Organism: Canis lupus familiaris
Source: Gene Ontology annotations
Aspect: molecular function
Evidence codes: IBA biological aspect of ancestor; IEA electronic annotation

Genes annotated directly (1):
- NSUN2 (NOP2/Sun RNA methyltransferase 2): enables, IBA; IEA

GO term: mRNA (cytidine-5-)-methyltransferase activity
Catalysis of the reaction: a cytidine in mRNA + S-adenosyl-L-methionine = a 5-methylcytidine in mRNA + H+ + S-adenosyl-L-homocysteine.
Identifier: GO:0062152
Synonyms: mRNA (cytosine-5-)-methyltransferase activity
Parent terms: is a mRNA methyltransferase activity
